Organism: Rattus norvegicus
Source: Rat Genome Database disease ontology annotations
Evidence codes: ISO sequence orthology

Genes annotated directly (1):
- Krt10 (keratin 10): ISO from OMIM; ISO from ClinVar PMID:25741868

Disease: epidermolytic hyperkeratosis 2B
An epidermolytic hyperkeratosis that is characterized by generalized erythema, erosions, scaling, and easily breaking blisters that become less frequent later in life, while hyperkeratosis increases that has material basis in homozygous mutation in the KRT10 gene on chromosome 17q21.
Identifier: DOID:0061208
Synonyms: EHK2B; epidermolytic hyperkeratosis 2B, autosomal recessive
Parent terms: is a autosomal recessive disease; is a epidermolytic hyperkeratosis 2
